Organism: Danio rerio
Source: Gene Ontology annotations
Aspect: cellular component
Evidence codes: IBA biological aspect of ancestor; IEA electronic annotation; ISS sequence or structural similarity

Genes annotated directly (7):
- dync1i1a: part of, IEA
- dync1i1b: part of, IEA
- dynlt1b: part of, IBA
- dynlt5: part of, IBA
- dynlt2b: part of, ISS; IBA
- dync2i1: part of, IEA
- dync2li1: part of, IEA; ISS; IBA

Genes annotated directly: part of, IEA; IBA (4):
dync1i2a, dync1i2b, dync1li1, dync1li2

GO term: cytoplasmic dynein complex
Any dynein complex with a homodimeric dynein heavy chain core that catalyzes movement along a microtubule. Cytoplasmic dynein complexes participate in many cytoplasmic transport activities in eukaryotes, such as mRNA localization, intermediate filament transport, nuclear envelope breakdown, apoptosis, transport of centrosomal proteins, mitotic spindle assembly, virus transport, kinetochore functions, and movement of signaling and spindle checkpoint proteins. Some complexes participate in intraflagellar transport. Subunits associated with the dynein heavy chain mediate association between dynein heavy chain and cargoes, and may include light chains and light intermediate chains.
Identifier: GO:0005868
Parent terms: is a dynein complex
